# abnormal tympanic membrane morphology

Organism: Mus musculus
Source: Mouse Genome Informatics, Mammalian Phenotype annotations of single-gene genotypes

any structural anomaly of the thin, tense membrane forming the greater part of the lateral wall of the tympanic cavity and separating it from the external acoustic meatus; the tympanic membrane constitutes the boundary between the external and middle ear

Genes whose perturbation gives this phenotype (11):
- Enpp1 (ectonucleotide pyrophosphatase/phosphodiesterase 1): Enpp1<asj>/Enpp1<asj> PMID:27959908
- Eya1 (EYA transcriptional coactivator and phosphatase 1): Eya1<tm1Rilm>/Eya1<tm1Rilm> PMID:10471511
- Eya4 (EYA transcriptional coactivator and phosphatase 4): Eya4<tm1Jse>/Eya4<tm1Jse> PMID:18219393
- Gsc (goosecoid homeobox): Gsc<tm1Pgr>/Gsc<tm1Pgr> PMID:7555718
- Hoxa2 (homeobox A2): Hoxa2<tm1Ipc>/Hoxa2<tm1Ipc> PMID:7903601
- Ids (iduronate 2-sulfatase): Ids<tm1Dkji>/Y PMID:22847837
- Isl1 (ISL1 transcription factor, LIM/homeodomain): Isl1<Drsh>/Isl1<+> PMID:21936904
- Lmna (lamin A): Lmna<Dhe>/Lmna<+> PMID:22819531
- Mecom (MDS1 and EVI1 complex locus): Mecom<Jbo>/Mecom<+> PMID:17029558
- Nisch (nischarin): Nisch<edsn>/Nisch<edsn> PMID:28806779
- Six1 (sine oculis-related homeobox 1): Six1<tm1Mair>/Six1<+> PMID:12874121

Further genes annotated to more specific terms (2):
Fbxo11 Ednra

Identifier: MP:0006018
Synonyms: abnormal drum membrane morphology; abnormal membrana tympani morphology; abnormal myringa morphology; abnormal myrinx morphology
Parent terms: is a abnormal middle ear morphology
Child terms with annotated genes: absent tympanic membrane (2); tympanic membrane retraction (4); tympanic membrane perforation (1)
